GO term: protein binding (part 3 of 22)
Species: Mus musculus
Database: Gene Ontology annotations
Description: Binding to a protein.
Identifier: GO:0005515
Synonyms: protein amino acid binding
Parent terms: is a binding
Child terms with annotated genes: SNARE binding (113); opsonin binding (22); complement binding (26); farnesylated protein binding (1); G-protein alpha-subunit binding (43); fibronectin binding (40); p53 binding (76); opsin binding (5); dystroglycan binding (14); signaling receptor binding (1476); calmodulin binding (125); lamin binding (18); profilin binding (12); beta-catenin binding (115); cytoskeletal protein binding (1001); transcription factor binding (654); Wnt-protein binding (30); growth factor binding (144); enzyme binding (2388); protein domain specific binding (804); cytokine binding (146); clathrin binding (51); cyclin binding (35); hemoglobin binding (10); GTP-dependent protein binding (27); beta-2-microglobulin binding (26); kininogen binding (4); heat shock protein binding (155); translation initiation factor binding (38); G-protein beta-subunit binding (26); G-protein gamma-subunit binding (3); haptoglobin binding (4); ubiquitin-like protein binding (115); copper-dependent protein binding (3); GTPase activating protein binding (21); apolipoprotein binding (18); very-low-density lipoprotein particle binding (5); inhibin binding (5); nodal binding (5); co-receptor binding (12); histone binding (163); identical protein binding (2563); X11-like protein binding (1); ATP-dependent protein binding (12); laminin binding (32); proteoglycan binding (53); angiostatin binding (4); phosphatidylinositol 3-kinase binding (43); insulin binding (5); insulin receptor substrate binding (15); transmembrane transporter binding (179); S100 protein binding (14); bone sialoprotein binding (1); alpha-catenin binding (12); gamma-catenin binding (14); dynein light chain binding (12); dynein heavy chain binding (15); dynein intermediate chain binding (40); TRAIL binding (3); SMAD binding (87)
Aspect: molecular function
Further genes annotated only to more specific terms: 3836
Evidence codes: IDA direct assay; IGI genetic interaction; IMP mutant phenotype; IPI physical interaction; ISS sequence or structural similarity

Genes annotated directly, continued:
- Bloodlinc: enables, IPI with Hnrnpu PMID:28636939
- Blzf1: enables, IPI with UniProtKB:Q9R064 PMID:11739401; IPI with Gorasp2 PMID:39765234
- Bmal1: enables, IPI with UniProtKB:O14503 PMID:12397359; IPI with Bhlhe41 PMID:12397359; IPI with PR:P45481 (has input PR:P45481) PMID:16606840; IPI with Clock (occurs in nucleus) PMID:16606840; 86 more
- Bmal2 (basic helix-loop-helix ARNT like 2): enables, IPI with Per2 PMID:19605937; IPI with Cry1 PMID:25961797
- Bmerb1 (bMERB domain containing 1): enables, IPI with Serpinb3c (has input Serpinb3c) PMID:11591653
- Bmf: enables, IPI with Bcl2 (has input Bcl2) PMID:11546872; IPI with Bcl2l2 (has input Bcl2l2) PMID:11546872; IPI with Dynll2 PMID:11546872; IPI with Dynll2 (has input Dynll2) PMID:14561217; 5 more
- Bmi1: enables, IPI with UniProtKB:Q8IXK0 PMID:12167701; IPI with Rnf2 (has input Rnf2) PMID:12183370; IPI with Rnf2 (occurs in nucleus) PMID:12183370; IPI with Ring1 (has input Ring1) PMID:16359901; 21 more
- Bmp1: enables, IPI with Sfrp2 (has input Sfrp2) PMID:19079247
- Bmp2: enables, IPI with Bmper (has input Bmper) PMID:12897139; IPI with Sostdc1 (has input Sostdc1) PMID:14623234; IPI with Chrdl2 (has input Chrdl2) PMID:14660436; IPI with Rgma (has input Rgma) PMID:15975920; 5 more
- Bmp4: enables, IPI with Bmper (has input Bmper) PMID:12897139; IPI with Chrdl2 (has input Chrdl2) PMID:14660436; IPI with Htra1 (has input Htra1) PMID:14973287; IPI with Htra3 PMID:15206957; 4 more
- Bmp5 (bone morphogenetic protein 5): enables, IPI with Chrdl2 (has input Chrdl2) PMID:14660436
- Bmp6: enables, IPI with Bmper (has input Bmper) PMID:12897139; IPI with Chrdl2 (has input Chrdl2) PMID:14660436
- Bmp7: enables, IPI with Gdf7 (has input Gdf7) PMID:12741987; IPI with Chrdl2 (has input Chrdl2) PMID:14660436; IPI with Kcp (has input Kcp) PMID:15793581
- Bmper: enables, IPI with Bmp6 (has input Bmp6) PMID:12897139; IPI with Bmp2 (has input Bmp2) PMID:12897139; IPI with Bmp4 (has input Bmp4) PMID:12897139
- Bmpr1a: enables, IPI with Rasl11b (has input Rasl11b) PMID:15239668; IPI with Sorl1 PMID:26584636; IPI with UniProtKB:P12643 PMID:31800957; IPI with UniProtKB:P22004 PMID:31800957
- Bmpr1b: enables, IPI with Rasl11b (has input Rasl11b) PMID:15239668; IPI with Smad6 PMID:17118358; IPI with Smad6 PMID:23455153; IPI with Sorl1 PMID:26584636
- Bmpr2 (bone morphogenetic protein receptor type 2): enables, IPI with Eps15l1 (occurs in plasma membrane; occurs in clathrin-coated pit; has input Eps15l1; directly positively regulates transporter activity) PMID:16923969; IPI with Prkg1 PMID:19424179
- Bmyc: enables, IPI with Itfg1 (has input Itfg1) PMID:11591653; IPI with 2810459M11Rik (has input 2810459M11Rik) PMID:11591653; IPI with Lipt2 (has input Lipt2) PMID:11591653
- Bnc1: enables, IPI with Hsf2bp PMID:23707421
- Bnip3l: enables, IPI with Sh3rf1 PMID:17095503; IPI with UniProtKB:O95166 PMID:20010802; IPI with UniProtKB:P60520 PMID:20010802; IPI with UniProtKB:Q9GZQ8 PMID:20010802; 7 more
- Boc: enables, IPI with Shh (has input Shh) PMID:17086203; IPI with Gas1 PMID:21802063
- Bok: enables, IPI with Itpr1 PMID:23884412; IPI with Itpr1, Itpr3 PMID:23884412; IPI with UniProtKB:Q63269 PMID:23884412; IPI with Itpr1 PMID:27053113
- Bop1: enables, IPI with Pes1 (has input Pes1) PMID:15225545; IPI with UniProtKB:O00541 PMID:17353269; IPI with UniProtKB:Q9GZL7 PMID:17353269
- Borcs6: enables, IPI with Knstrn (has input Knstrn) PMID:11591653
- Borcs7: enables, IPI with Snapin PMID:30067980
- Braf: enables, IPI with Akt1 (has input Akt1) PMID:16116448; IPI with Bag1 (has input Bag1) PMID:16116448; IPI with Bad (has input Bad) PMID:16116448; IPI with Raf1 PMID:20141835; 4 more
- Brap: enables, IPI with Akap3 (occurs in cytoplasm) PMID:25820252
- Brca2 (breast cancer 2, early onset): enables, IPI with Rad51 (has input Rad51) PMID:11477095; IPI with Sem1 (has input Sem1) PMID:12228710; IPI with Rad51 (has input Rad51) PMID:12893777; IPI with Rad51 (has input Rad51) PMID:15359272; 8 more
- Brcc3: enables, IPI with Abraxas2 (has input Abraxas2) PMID:22974638; IPI with Ggn (has input Ggn) PMID:23451117; IPI with Pwwp2b PMID:34180153; IPI with Hdac1 PMID:34180153
- Brd4: enables, IPI with UniProtKB:O60244 PMID:16109376; IPI with UniProtKB:O60563 PMID:16109376; IPI with UniProtKB:O60583 PMID:16109376; IPI with UniProtKB:P50750 PMID:16109376; 5 more
- Brd7: enables, IPI with Ptpn13 (has input Ptpn13) PMID:10526152; IPI with Ptpn13 PMID:10526152; IPI with Pik3r2 PMID:15102471; IPI with Pik3r1 PMID:15102471; 1 more
- Brdt: enables, IPI with Cdk9 PMID:20593818; IPI with Hnrnpk PMID:22570411; IPI with UniProtKB:Q61656 PMID:22570411; IPI with Srsf2 PMID:22570411; 3 more
- Brinp1: enables, IPI with Trp53 PMID:25732823
- Brme1 (break repair meiotic recombinase recruitment factor 1): enables, IPI with Brca2, Hsf2bp PMID:32345962; IPI with Rad51, Spata22, Meiob PMID:32345962; IPI with Brca2, Hsf2bp PMID:32460033; IPI with Hsf2bp PMID:32463460; 1 more
- Brms1: enables, IPI with Gck (has input Gck) PMID:12931191
- Brsk1: enables, IPI with Wee1 (has input Wee1) PMID:20026642; IPI with Brsk2 (has input Brsk2) PMID:20026642
- Brsk2: enables, IPI with Wee1 (has input Wee1) PMID:20026642; IPI with Brsk1 (has input Brsk1) PMID:20026642
- Brwd1 (bromodomain and WD repeat domain containing 1): enables, IPI with Smarca4 (has input Smarca4) PMID:12889071
- Bscl2: enables, IPI with Gpat3 (part of lipid droplet organization; part of negative regulation of catalytic activity; part of regulation of phosphatidic acid biosynthetic process) PMID:27806294; IPI with Gpat4 (part of lipid droplet organization; part of negative regulation of catalytic activity; part of regulation of phosphatidic acid biosynthetic process) PMID:27806294
- Bsg: enables, IPI with Slc16a1 PMID:21792931; IPI with Nxnl1 PMID:25957687; IPI with Hook1 PMID:29423001
- Bsn: enables, IPI with UniProtKB:A8WCF8 PMID:17869247; IPI with Casd1 (has input Casd1) PMID:19812333; IPI with Pclo (has input Pclo) PMID:19812333
- Bsnd: enables, IPI with Clcnkb PMID:11734858; IPI with Clcnka PMID:11734858
- Bsx: enables, IPI with Creb1 (has input Creb1) PMID:17550780
- Btbd10: enables, IPI with Akt1 PMID:18160256; IPI with Ppp1ca PMID:18160256; IPI with Ppp2ca PMID:18160256; IPI with Akt2 PMID:18160256; 1 more
- Btbd2: enables, IPI with Hesx1 (has input Hesx1) PMID:17931718
- Btg1: enables, IPI with UniProtKB:Q63009 PMID:8663146
- Btg2: enables, IPI with Smad1 (has input Smad1) PMID:15542835; IPI with Smad9 (has input Smad9) PMID:15542835; IPI with Cnot7 PMID:18337750; IPI with Cnot7 PMID:20211142; 3 more
- Btg3: enables, IPI with Banp (has input Banp) PMID:10940556
- Btg4 (BTG anti-proliferation factor 4): enables, IPI with UniProtKB:P06730 PMID:27065194; IPI with Cnot7 PMID:27065194; IPI with Cnot8 PMID:27065194; IPI with Btrc (has input Btrc) PMID:32558204; 1 more
- Btk: enables, IPI with Mllt1 (has input Mllt1) PMID:11007757; IPI with Grb2 PMID:15102471; IPI with Cmtm3 (occurs in B cell; has input Cmtm3) PMID:15196959; IPI with Arid3a (has input Arid3a) PMID:15456761; 5 more
- Btla: enables, IPI with Ptpn11 (has input Ptpn11) PMID:12796776; IPI with Sirpa (has input Sirpa) PMID:12796776; IPI with Ptpn11 (has input Ptpn11) PMID:15568026; IPI with Tnfrsf14 (has input Tnfrsf14) PMID:15568026
- Btn1a1: enables, IPI with Xdh (has input Xdh) PMID:8541302
- Btrc: enables, IPI with UniProtKB:P10071 PMID:16371461; IPI with Gli2 (has input Gli2) PMID:16611981; IPI with Wwtr1 (has input Wwtr1) PMID:17636028; IPI with UniProtKB:Q9Z301 PMID:18782782; 6 more
- Bub1b: enables, IPI with Cenpe PMID:12925705; IPI with Diaph3 PMID:27848932
- C1d (C1D nuclear receptor co-repressor): enables, IPI with Thrb (has input Thrb) PMID:9405624
- C1qa: enables, IPI with UniProtKB:Q9H461 PMID:22682250
- C1qbp: enables, IPI with U2af1l4 PMID:18460468
- C1ql1: enables, IPI with Adgrb3 (has input Adgrb3) PMID:21262840; IPI with UniProtKB:O60242 PMID:21262840; IPI with C1ql4 (has input C1ql4) PMID:23449976
- C1ql2: enables, IPI with UniProtKB:O60242 PMID:21262840; IPI with C1ql4 (has input C1ql4) PMID:23449976
- C1ql3: enables, IPI with Serpinh1 (has input Serpinh1) PMID:10862616; IPI with UniProtKB:O60242 PMID:21262840
- C1ql4: enables, IPI with UniProtKB:O60242 PMID:21262840; IPI with C1ql1 (has input C1ql1) PMID:23449976; IPI with C1ql2 (has input C1ql2) PMID:23449976; IPI with Erp44 (has input Erp44) PMID:23449976; 1 more
- C1qtnf1: enables, IPI with C1qtnf6 (has input C1qtnf6) PMID:18783346
- C1qtnf2 (C1q and tumor necrosis factor related protein 2): enables, IPI with Adipoq (has input Adipoq) PMID:18783346; IPI with C1qtnf7 (has input C1qtnf7) PMID:18783346
- C1qtnf5: enables, IPI with UniProtKB:Q8K480 (occurs in basal plasma membrane; occurs in membrane; occurs in apical plasma membrane) PMID:16600989; IPI with UniProtKB:Q8K480 (occurs in basal plasma membrane; occurs in membrane; occurs in apical plasma membrane) PMID:17122143; IPI with UniProtKB:Q9BY79 PMID:17122143
- C1qtnf6: enables, IPI with C1qtnf1 (has input C1qtnf1) PMID:18783346
- C1qtnf7 (C1q and tumor necrosis factor related protein 7): enables, IPI with C1qtnf2 (has input C1qtnf2) PMID:18783346
- C1qtnf9: enables, IPI with Adipoq (has input Adipoq) PMID:18783346
- C2cd3: enables, IPI with Ift88 (has input Ift88) PMID:24469809; IPI with Bbs4 (has input Bbs4) PMID:24469809; IPI with Pcm1 (has input Pcm1) PMID:24469809
- C3: enables, IPI with PR:P19070 (has input PR:P19070) PMID:11728339; IPI with Cfh (has input Cfh) PMID:16023208; IPI with Cfh PMID:23487775; IPI with UniProtKB:Q9BXR6 PMID:23487775
- C4bp: enables, IPI with UniProtKB:Q13873 PMID:15188402
- C9orf72: enables, IPI with Ubqln2 PMID:24549040; IPI with Smcr8 PMID:27875531; IPI with Dlg4 PMID:31651360
- Ca2: enables, IPI with Slc4a4 PMID:15218065
- Ca4: enables, IPI with Slc4a4 PMID:14567693
- Ca8: enables, IPI with Itpr1 (has input Itpr1) PMID:12611586
- Cabcoco1 (ciliary associated calcium binding coiled-coil 1): enables, IPI with Cfap119 PMID:37601242; IPI with Rsph1 PMID:37601242
- Cables1: enables, IPI with UniProtKB:O15350 (occurs in perinuclear region of cytoplasm) PMID:11706030; IPI with UniProtKB:P04637 PMID:11706030; IPI with Trp63 PMID:20559324
- Cables2: enables, IPI with Abl1 (has input Abl1) PMID:11955625; IPI with Cdk5 (has input Cdk5) PMID:11955625
- Cabp1 (calcium binding protein 1): enables, IPI with Spaca9 PMID:24256100
- Cabyr: enables, IPI with PR:A1EGX6 (occurs in testis; has input PR:A1EGX6) PMID:17855365; IPI with Akap3 (has input Akap3) PMID:20731842; IPI with Akap4 (has input Akap4) PMID:20731842; IPI with Ropn1 (has input Ropn1) PMID:20731842
- Cacna1a: enables, IPI with Cacnb3 (has input Cacnb3) PMID:10328888; IPI with Cacnb2 (has input Cacnb2) PMID:10328888; IPI with Cacnb4 (has input Cacnb4) PMID:10328888; IPI with Cacnb1 (has input Cacnb1) PMID:10328888; 1 more
- Cacna1b: enables, IPI with Cacnb3 (has input Cacnb3) PMID:10328888; IPI with Cacnb2 (has input Cacnb2) PMID:10328888; IPI with Cacnb4 (has input Cacnb4) PMID:10328888; IPI with Cacnb1 (has input Cacnb1) PMID:10328888; 2 more
- Cacna1c: enables, IPI with Ryr2 (has input Ryr2) PMID:16352659; IPI with Cav3 PMID:16648270; IPI with Cacnb2 (has input Cacnb2) PMID:16787652; IPI with Cib1 PMID:20639889; 2 more
- Cacna1d: enables, IPI with Stx1a (has input Stx1a) PMID:10468580; IPI with UniProtKB:P06768 PMID:31848688
- Cacna1e: enables, IPI with Efhc1 PMID:15258581
- Cacna1g: enables, IPI with Cav3 (occurs in cardiac muscle cell; occurs in ventricle cardiac muscle; has input Cav3) PMID:21084288
- Cacna1h: enables, IPI with Cav3 (occurs in cardiac muscle cell; occurs in ventricle cardiac muscle; has input Cav3) PMID:21084288
- Cacna2d1: enables, IPI with PR:P42859 (has input PR:P42859) PMID:17500595; IPI with Prnp PMID:22542184
- Cacnb1 (calcium channel, voltage-dependent, beta 1 subunit): enables, IPI with Cacna1b (has input Cacna1b) PMID:10328888; IPI with Cacna1a (has input Cacna1a) PMID:10328888; IPI with Cacna1a (has input Cacna1a) PMID:1370480; IPI with Rem1 (has input Rem1) PMID:26078055
- Cacnb2: enables, IPI with Cacna1b (has input Cacna1b) PMID:10328888; IPI with Cacna1a (has input Cacna1a) PMID:10328888; IPI with Cacna1c (has input Cacna1c) PMID:16787652; IPI with Camk2d (occurs in heart) PMID:20877009; 1 more
- Cacnb3: enables, IPI with Cacna1b (has input Cacna1b) PMID:10328888; IPI with Cacna1a (has input Cacna1a) PMID:10328888
- Cacnb4: enables, IPI with Cacna1b (has input Cacna1b) PMID:10328888; IPI with Cacna1a (has input Cacna1a) PMID:10328888; IPI with UniProtKB:Q8IUD2-2 PMID:22107844; IPI with Ppp2r5d PMID:22892567; 1 more
- Cacng2: enables, IPI with Gria1 PMID:20805473
- Cacng3: enables, IPI with Gria1 PMID:18341993; IPI with Ap4m1 PMID:18341993
- Cacng8: enables, IPI with Cnih2, Gria1, UniProtKB:P23819, Dlg4 PMID:33981040
- Cacybp: enables, IPI with UniProtKB:P02638 PMID:12042313; IPI with UniProtKB:P02639 PMID:12042313; IPI with S100a6 PMID:12042313; IPI with UniProtKB:P25815 PMID:12042313; 2 more
- Cadm1: enables, IPI with Cask (has input Cask) PMID:12202822; IPI with Cadm2 PMID:12826663; IPI with Pard3 (has input Pard3) PMID:18055550; IPI with Jam3 (has input Jam3) PMID:18055550; 1 more
- Cadm2: enables, IPI with Cadm1 PMID:12826663; IPI with Cadm4 PMID:39327467
- Cadm3: enables, IPI with Epb41l1 (has input Epb41l1) PMID:15893517; IPI with Cadm4 PMID:39327467
- Cadm4: enables, IPI with Mag PMID:39327467; IPI with Cadm2 PMID:39327467; IPI with Cadm3 PMID:39327467
- Cadps: enables, IPI with Dmd (has input Dmd) PMID:12659812
- Cadps2: enables, IPI with Dmd (has input Dmd) PMID:12659812; IPI with Arf4 PMID:22111578; IPI with Arf5 PMID:22111578
- Calcoco1: enables, IPI with UniProtKB:Q7TPU7 PMID:14690606; IPI with UniProtKB:O42486 PMID:16344550; IPI with Gata1 PMID:24245781; IPI with Ccar1 PMID:24245781
- Calm1: enables, IPI with Itpr1 PMID:10620513; IPI with Itpr1 PMID:11955285; IPI with Garin2 (occurs in sperm midpiece) PMID:29025071; IPI with Hint1 PMID:31088288; 1 more
- Calm2: enables, IPI with Slc24a4 (occurs in brain; part of negative regulation of calcium ion export across plasma membrane; occurs in membrane) PMID:33199372
- Calr: enables, IPI with App (occurs in neuron projection; occurs in plasma membrane) PMID:17934213; IPI with App (occurs in neuron projection; occurs in plasma membrane) PMID:23585889; IPI with Psen1 (occurs in cell body; occurs in cell body fiber; occurs in neuron projection; occurs in plasma membrane) PMID:23585889; IPI with Ncstn (occurs in neuron projection) PMID:23585889; 1 more
- Calr3: enables, IPI with Pdcl (occurs in testis; has input Pdcl) PMID:22357757
- Camk1: enables, IPI with Dusp6 (has input Dusp6) PMID:15284227; IPI with Ptpn6 PMID:25915125
- Camk2a (calcium/calmodulin-dependent protein kinase II alpha): enables, IPI with Grin2b PMID:10862698; IPI with UniProtKB:Q15078 PMID:12223541; IPI with UniProtKB:P49593 PMID:15140879; IPI with UniProtKB:P70587 PMID:16120608; 14 more
- Camk2b: enables, IPI with Arc PMID:22579289; IPI with UniProtKB:P11716 PMID:22913516; IPI with Fto PMID:24488767
- Camk2d (calcium/calmodulin-dependent protein kinase II, delta): enables, IPI with Flii PMID:18588881; IPI with Ryr2 PMID:20479242; IPI with Ank3 (occurs in heart; has input Ank3) PMID:20877009; IPI with Cacnb2 (occurs in heart; has input Cacnb2) PMID:20877009; 2 more
- Camk2g: enables, IPI with Fto PMID:24488767
- Camk4: enables, IPI with Kpna2 (has input Kpna2) PMID:15719015
- Camkk2: enables, IPI with UniProtKB:P49593 PMID:15140879
- Caml: enables, IPI with Fam241b (has input Fam241b) PMID:11591653; IPI with Egfr (has input Egfr) PMID:12919676; IPI with Ryr1 PMID:15102471; IPI with Lck PMID:16111633
- Camsap2: enables, IPI with Camsap3 PMID:23169647
- Camsap3: enables, IPI with Camsap2 PMID:23169647; IPI with Plekha7 PMID:23990464; IPI with Akna PMID:30787442
- Cand1: enables, IPI with Rabl2 (occurs in testis; has input Rabl2) PMID:23055941
- Cand2: enables, IPI with UniProtKB:O75175 PMID:12207886
- Canx: enables, IPI with Fkrp PMID:15574464; IPI with Adam7 PMID:20945367; IPI with Sgip1 (has input Sgip1) PMID:21747946; IPI with Sgip1 PMID:21747946; 7 more
- Cap1: enables, IPI with UniProtKB:Q99N72 PMID:15102471
- Capn1: enables, IPI with Cdk5 (has input Cdk5) PMID:17529984; IPI with Grin2b (has input Grin2b) PMID:17529984; IPI with Cdk5r1 PMID:19118186
- Capn3: enables, IPI with PR:A2ASS6 (has input PR:A2ASS6) PMID:14741210; IPI with Parvb PMID:19924298; IPI with Dysf (has input Dysf) PMID:20405035
- Capn6: enables, IPI with Arhgef2 PMID:21406564
- Capns1: enables, IPI with UniProtKB:Q96L46 PMID:17646163
- Capns2: enables, IPI with UniProtKB:Q96L46 PMID:17646163
- Capza1: contributes to, IPI with Twf1 (has input Twf1) PMID:11604420 | enables, IPI with PR:Q3V3V9 (has input PR:Q3V3V9) PMID:23793062
- Capza2: enables, IPI with UniProtKB:Q6JBY9 PMID:15850461
- Capzb (capping actin protein of muscle Z-line subunit beta): enables, IPI with UniProtKB:Q6JBY9 PMID:15850461; IPI with Tubb3 PMID:19806181; IPI with Plekho1 (has input Plekho1) PMID:22553210; IPI with Ccin PMID:35793634 | contributes to, IPI with Twf1 (has input Twf1) PMID:11604420
- Card10: enables, IPI with Arrb1 PMID:18952848; IPI with Arrb2 PMID:18952848
- Card11 (caspase recruitment domain family, member 11): enables, IPI with UniProtKB:O95999 PMID:12356734
- Card9: enables, IPI with PR:Q8K3Z0 (has input PR:Q8K3Z0) PMID:17187069
- Carf (calcium response factor): enables, IPI with Cdkn2a (has input Cdkn2a) PMID:12154087
- Carhsp1: enables, IPI with Styx (has input Styx) PMID:11842224
- Carm1: enables, IPI with Ncoa2 (has input Ncoa2) PMID:10381882; IPI with Rela (has input Rela) PMID:15616592; IPI with Ncoa2 PMID:17882261; IPI with Sox9 (has input Sox9) PMID:19725955; 1 more
- Carmil2: enables, IPI with PR:P47753 (has input PR:P47753) PMID:23793062
- Casc3: enables, IPI with Stau1 (has input Stau1) PMID:12843282
- Casd1: enables, IPI with Bsn (has input Bsn) PMID:19812333; IPI with Unc13a (has input Unc13a) PMID:19812333; IPI with Pclo (has input Pclo) PMID:19812333
- Cask: enables, IPI with Cntnap4 (has input Cntnap4) PMID:12093160; IPI with Cadm1 (has input Cadm1) PMID:12202822; IPI with Dlg1 (has input Dlg1) PMID:12351654; IPI with Dlg1 (has input Dlg1) PMID:16105026; 11 more
- Caskin1: enables, IPI with Shank2 PMID:31727973
- Casp1: enables, IPI with UniProtKB:Q56134 PMID:10051653; IPI with Cebpb (has input Cebpb) PMID:11684016; IPI with Pycard (has input Pycard) PMID:15190255; IPI with Pycard PMID:22801494; 10 more
- Casp12: enables, IPI with UniProtKB:Q12933 PMID:11278723; IPI with Pdcd6 (has input Pdcd6) PMID:14561754; IPI with Vcp (has input Vcp) PMID:14561754
- Casp2: enables, IPI with Kpna2 (has input Kpna2) PMID:12477715
- Casp3: enables, IPI with UniProtKB:P42859 PMID:17124493; IPI with UniProtKB:Q96EK4 PMID:18585351; IPI with UniProtKB:P11103 PMID:19759058; IPI with Rps18 PMID:19759058
- Casp4: enables, IPI with Serpinb1c PMID:30692621; IPI with Serpinb1b PMID:30692621; IPI with Serpinb1a PMID:30692621
- Casp6: enables, IPI with Cryaa (has input Cryaa) PMID:16439475
- Casp7: enables, IPI with UniProtKB:P11103 PMID:19759058; IPI with Rps18 PMID:19759058
- Casp8 (caspase 8): enables, IPI with Cebpb (has input Cebpb) PMID:11684016; IPI with Nol3 PMID:15383280; IPI with Fadd PMID:16469705; IPI with Fas PMID:17159908; 13 more
- Casp8ap2: enables, IPI with Fadd (has input Fadd) PMID:10235259; IPI with UniProtKB:P25445 PMID:10235259; IPI with UniProtKB:Q14790 PMID:10235259; IPI with Sumo1 (has input Sumo1) PMID:11591653
- Casp9: enables, IPI with Pdcd6 (has input Pdcd6) PMID:14561754; IPI with Vcp (has input Vcp) PMID:14561754
- Catsper1: enables, IPI with Catsper3 (has input Catsper3) PMID:17227845; IPI with Catsper4 (has input Catsper4) PMID:17227845; IPI with Catsper3 PMID:17227845; IPI with Catsper4 PMID:17227845; 3 more
- Catsper3: enables, IPI with Catsper1 (has input Catsper1) PMID:17227845; IPI with Catsper1 PMID:17227845
- Catsper4: enables, IPI with Catsper1 (has input Catsper1) PMID:17227845; IPI with Catsper1 PMID:17227845
- Catsperb: enables, IPI with Catsper1 (has input Catsper1) PMID:17478420
- Catsperg2: enables, IPI with Catsper1 (has input Catsper1) PMID:19516020
- Catsperz: enables, IPI with Efcab9 PMID:31056283
- Cav1: enables, IPI with Dnm1 PMID:11956154; IPI with Stoml3 (has input Stoml3) PMID:12122055; IPI with Asah2 PMID:12921776; IPI with UniProtKB:P22307 (occurs in plasma membrane) PMID:15182174; 16 more
- Cav2: enables, IPI with Slc1a1 PMID:17715130
- Cav3: enables, IPI with Cav3 (has input Cav3) PMID:10988290; IPI with UniProtKB:P51638 PMID:10988290; IPI with Src (has input Src) PMID:14600260; IPI with Kcna5 (occurs in heart ventricle; has input Kcna5) PMID:15277200; 13 more
- Cavin1: enables, IPI with Polr1a PMID:10589839; IPI with Ttf1 PMID:10589839; IPI with UniProtKB:Q03135 PMID:25588833; IPI with Cavin2, Cavin3 PMID:25588833; 1 more
- Cavin2: enables, IPI with Cavin1 PMID:25588833
- Cavin3: enables, IPI with Per2 PMID:23079727; IPI with Cavin1 PMID:25588833; IPI with UniProtKB:Q03135 PMID:25588833
- Cbfa2t2: enables, IPI with Hdac3 (has input Hdac3) PMID:16227606; IPI with Sin3a (has input Sin3a) PMID:16227606; IPI with PR:Q60974 (has input PR:Q60974) PMID:16227606; IPI with Tal1 PMID:16407974; 4 more
- Cbfa2t3: enables, IPI with Tal1 PMID:16407974; IPI with Ldb1 PMID:16407974; IPI with Tcf4 PMID:16407974; IPI with Cbfa2t2 (has input Cbfa2t2) PMID:19799863; 3 more
- Cbfb: enables, IPI with Utp3 PMID:11404095
- Cbl: enables, IPI with Sh3kbp1 (has input Sh3kbp1) PMID:11152963; IPI with Cd2ap PMID:12559036; IPI with Flot1 (occurs in cell of skeletal muscle; has input Flot1) PMID:16455755; IPI with Sh3kbp1 PMID:21830225; 12 more
- Cblb: enables, IPI with Crkl (has input Crkl) PMID:12697763; IPI with Myd88 PMID:20639876; IPI with Ticam1 PMID:20639876; IPI with Cd5 PMID:27474268; 1 more
- Cblc (Cbl proto-oncogene c): enables, IPI with Ret (occurs in neuron) PMID:18753381
- Cbll1: enables, IPI with Cdh1 (has input Cdh1) PMID:11836526; IPI with UniProtKB:P12830 PMID:22252131; IPI with UniProtKB:Q14247 PMID:22252131; IPI with Cttn PMID:22252131; 1 more
- Cbln1: enables, IPI with Cbln3 (has input Cbln3) PMID:10964938; IPI with Cbln3 (has input Cbln3) PMID:17030622; IPI with Cbln2 (has input Cbln2) PMID:17331201; IPI with Cbln4 (has input Cbln4) PMID:17331201; 9 more
- Cbln2: enables, IPI with Cbln4 (has input Cbln4) PMID:17331201; IPI with Cbln3 (has input Cbln3) PMID:17331201; IPI with Cbln1 (has input Cbln1) PMID:17331201; IPI with Nrxn2 (has input Nrxn2) PMID:21356198; 3 more
- Cbln3: enables, IPI with Cbln1 (has input Cbln1) PMID:10964938; IPI with Cbln1 (has input Cbln1) PMID:17030622; IPI with Cbln2 (has input Cbln2) PMID:17331201; IPI with Cbln4 (has input Cbln4) PMID:17331201; 1 more
- Cbln4: enables, IPI with Cbln2 (has input Cbln2) PMID:17331201; IPI with Cbln3 (has input Cbln3) PMID:17331201; IPI with Cbln1 (has input Cbln1) PMID:17331201; IPI with Nrxn2 (has input Nrxn2) PMID:21356198; 4 more
- Cbr2: enables, IPI with Cbr2 (has input Cbr2) PMID:7705352; IPI with Cbr2 (has input Cbr2) PMID:8805511
- Cbx1: enables, IPI with UniProtKB:Q13263 PMID:10330177; IPI with Trim28 (has input Trim28) PMID:10562550; IPI with Trim24 (has input Trim24) PMID:10562550; IPI with Chaf1a PMID:10747027; 10 more
- Cbx2: enables, IPI with Rybp PMID:10369680; IPI with Hells PMID:17726103; IPI with Bmi1 (has input Bmi1) PMID:9367786
- Cbx3: enables, IPI with UniProtKB:Q13263 PMID:10330177; IPI with PR:Q5SEK5 PMID:15322135; IPI with Spata24 (occurs in spermatocyte; has input Spata24) PMID:18418073; IPI with Per2 PMID:24413057
- Cbx4: enables, IPI with Bmi1 (has input Bmi1) PMID:9367786
- Cbx5 (chromobox 5): enables, IPI with Trim28 (has input Trim28) PMID:10562550; IPI with Trim24 (has input Trim24) PMID:10562550; IPI with PR:Q5SEK5 PMID:15322135; IPI with Adnp (has input Adnp) PMID:17222401; 11 more
- Cbx7: enables, IPI with UniProtKB:Q9HCE1 PMID:20543829; IPI with UniProtKB:Q9NZI8 PMID:20543829
- Cbx8: enables, IPI with Ring1 (has input Ring1) PMID:16359901; IPI with Bmi1 (has input Bmi1) PMID:16359901; IPI with Rnf2 (has input Rnf2) PMID:16359901; IPI with Ring1 PMID:16359901; 3 more
- Cby1: enables, IPI with Dzip1l (has input Dzip1l) PMID:29487109; IPI with Dzip1 (has input Dzip1) PMID:29487109
- Cby3: enables, IPI with Cibar1 PMID:38197861
- Cc2d1a: enables, IPI with Chmp4b PMID:26720614
- Cc2d2a: enables, IPI with Tctn2 (has input Tctn2) PMID:22179047; IPI with Tmem231 (has input Tmem231) PMID:22179047; IPI with B9d2 (has input B9d2) PMID:22179047; IPI with Mks1 (has input Mks1) PMID:22179047; 5 more
- Ccar1: enables, IPI with Gata1 PMID:24245781; IPI with UniProtKB:Q15648 PMID:24245781; IPI with Calcoco1 PMID:24245781
- Ccar2: enables, IPI with Nr1d1 PMID:23398316; IPI with Cecr2 PMID:34197713
- Ccdc141: enables, IPI with Disc1 (has input Disc1) PMID:20956536; IPI with UniProtKB:Q9NRI5-3 (occurs in centrosome) PMID:20956536
- Ccdc146: enables, IPI with Ccdc42 PMID:38038747; IPI with Ift20 PMID:38038747; IPI with Ift88 PMID:38038747; IPI with Ccdc38 PMID:38038747; 1 more
- Ccdc159 (coiled-coil domain containing 159): enables, IPI with UniProtKB:A0A0R4J284, Psmb1, Arl6, Ubb PMID:38236177
- Ccdc181: enables, IPI with Hook1 PMID:28283191; IPI with Lrrc46 PMID:39245650
- Ccdc22: enables, IPI with Cpne4 PMID:12522145; IPI with Cpne1 PMID:12522145; IPI with UniProtKB:Q96A23 PMID:12522145
- Ccdc28a: enables, IPI with Gsk3a, Spaca1 PMID:38597936
- Ccdc38: enables, IPI with Odf2 (has input Odf2) PMID:35587122; IPI with Ccdc42 (has input Ccdc42) PMID:35587122; IPI with Ift88 (has input Ift88) PMID:35587122; IPI with Cfap53 (has input Cfap53) PMID:35587122; 2 more
- Ccdc42: enables, IPI with Odf2 PMID:31475146; IPI with UniProtKB:Q61999 PMID:31475146; IPI with Cfap53 PMID:34124066; IPI with Ccdc38 (has input Ccdc38) PMID:35587122; 1 more
- Ccdc47: enables, IPI with Hspa5 PMID:25009997; IPI with Vcp PMID:25009997; IPI with Derl2 PMID:25009997; IPI with Derl1 PMID:25009997; 1 more
- Ccdc62 (coiled-coil domain containing 62): enables, IPI with Gopc PMID:28339613
- Ccdc85b: enables, IPI with Cebpb PMID:15644333; IPI with D16Ertd472e PMID:27404227
- Ccdc85c: enables, IPI with Pard3 PMID:37352102
- Ccdc88a: enables, IPI with Disc1 PMID:19778506; IPI with Clasp2 (has input Clasp2) PMID:24211587
- Ccdc88b (coiled-coil domain containing 88B): enables, IPI with Arhgef2 (occurs in membrane) PMID:38200184; IPI with Rasal3 (occurs in membrane) PMID:38200184
- Ccdc88c: enables, IPI with UniProtKB:O14640 PMID:14750955
- Ccdc89: enables, IPI with PR:Q9WV93 (has input PR:Q9WV93) PMID:14648848; IPI with UniProtKB:Q9WV93 PMID:14648848
- Cchcr1: enables, IPI with Polr2c (has input Polr2c) PMID:16141233
- Ccin: enables, IPI with Fam209 PMID:35793634; IPI with Dpy19l2 PMID:35793634; IPI with Capzb PMID:35793634; IPI with Lbr PMID:35793634; 9 more
- Cck: enables, IPI with Cckbr (occurs in brain; has input Cckbr) PMID:8876222; IPI with Cckbr (occurs in pancreas; has input Cckbr) PMID:8876222
- Cckbr: enables, IPI with Cck (occurs in brain; has input Cck) PMID:8876222; IPI with Cck (occurs in pancreas; has input Cck) PMID:8876222; IPI with Gast (occurs in brain; has input Gast) PMID:8876222; IPI with Gast (occurs in pancreas; has input Gast) PMID:8876222
- Ccl1: enables, IPI with Ccr8 (has input Ccr8) PMID:9670926
- Ccl2: enables, IPI with UniProtKB:E9M5R0 PMID:26671708; IPI with Ccr1 (has input Ccr1) PMID:8631787
- Ccl20: enables, IPI with Ccr6 (has input Ccr6) PMID:9862452
- Ccl25: enables, IPI with Ccr9 (has input Ccr9) PMID:10623805
- Ccl27a: enables, IPI with Ccr10 (has input Ccr10) PMID:10725696
- Ccl3: enables, IPI with UniProtKB:E9M5R0 PMID:26671708; IPI with Ccr1 (has input Ccr1) PMID:7594543; IPI with Ccr3 (has input Ccr3) PMID:7594543; IPI with Ackr2 (has input Ackr2) PMID:9139699
- Ccl4: enables, IPI with Ccr1 (has input Ccr1) PMID:7594543
- Ccm2: enables, IPI with UniProtKB:Q9ULI3 PMID:19151727; IPI with Krit1 (has input Krit1) PMID:22898778; IPI with Pdcd10 (has input Pdcd10) PMID:22898778
- Ccm2l: enables, IPI with PR:E9Q7X6 (has input PR:E9Q7X6) PMID:22898778; IPI with Krit1 (has input Krit1) PMID:22898778
- Ccna1: enables, IPI with E2f3 (has input E2f3) PMID:11980909; IPI with Ciz1 (has input Ciz1) PMID:20215406
- Ccna2: enables, IPI with Sertad2 (has input Sertad2) PMID:11331592; IPI with Sertad1 (has input Sertad1) PMID:11331592; IPI with Cdk1 PMID:19592082; IPI with Cdk2 PMID:19592082; 1 more
- Ccnb1: enables, IPI with Gadd45g (has input Gadd45g) PMID:12124778; IPI with Gadd45b (has input Gadd45b) PMID:12124778; IPI with Gadd45a (has input Gadd45a) PMID:12124778; IPI with Rfpl4 (has input Rfpl4) PMID:12525704; 1 more
- Ccnb2: enables, IPI with Ndc80 PMID:23541922
- Ccnd1: enables, IPI with E2f3 (has input E2f3) PMID:11980909; IPI with Cdkn1a (has input Cdkn1a) PMID:12588994; IPI with Hspa8 (has input Hspa8) PMID:12588994; IPI with Cdk4 (occurs in cytoplasm; occurs in cyclin-dependent protein kinase holoenzyme complex) PMID:16413468; 13 more
- Ccnd2: enables, IPI with Cdk6 (has input Cdk6) PMID:21652635; IPI with Cdkn1b (has input Cdkn1b) PMID:8033213
- Ccnd3: enables, IPI with Ncoa2 (has input Ncoa2) PMID:12130539; IPI with Cdk6 PMID:23079656; IPI with Cdk6 PMID:23948297; IPI with Cdkn1b (has input Cdkn1b) PMID:8033213
- Ccne1: enables, IPI with Cul3 (has input Cul3) PMID:10500095; IPI with Cdk2 (has input Cdk2) PMID:12970760; IPI with Cdk1 PMID:17700700; IPI with Cdk1 PMID:19592082; 3 more
- Ccnl1: enables, IPI with Cdk13 PMID:17261272
- Ccnl2: enables, IPI with Cdk13 PMID:17261272
- Ccnq: enables, IPI with Cdk10 (has input Cdk10) PMID:24218572
- Ccnt1: enables, IPI with Max PMID:20434984; IPI with Brdt PMID:22922464
- Ccnt2: enables, IPI with Myod1 PMID:12037670
- Ccny (cyclin Y): enables, IPI with Cdk16 PMID:22184064; IPI with Cdk16 PMID:26305884
- Ccnyl1: enables, IPI with Cdk16 (has input Cdk16) PMID:26305884; IPI with Cdk16 PMID:26305884
- Ccp110: enables, IPI with Nde1 PMID:11163258; IPI with Cep290 PMID:18694559; IPI with Cep290 PMID:21565611; IPI with Enkd1 PMID:35301795; 1 more
- Ccpg1: enables, IPI with Mcf2 (has input Mcf2) PMID:17000758; IPI with Src (has input Src) PMID:17000758; IPI with Fgd1 (has input Fgd1) PMID:17000758; IPI with Cdc42 (has input Cdc42) PMID:17000758; 3 more
- Ccr1: enables, IPI with Ccl3 (has input Ccl3) PMID:7594543; IPI with Ccl4 (has input Ccl4) PMID:7594543; IPI with Ccl2 (has input Ccl2) PMID:8631787
- Ccr10 (C-C motif chemokine receptor 10): enables, IPI with Ccl27a (has input Ccl27a) PMID:10725696
- Ccr2 (C-C motif chemokine receptor 2): enables, IPI with Ccl2 (has input Ccl2) PMID:8662823
- Ccr3: enables, IPI with Ccl3 (has input Ccl3) PMID:7594543
- Ccr6: enables, IPI with UniProtKB:O15263 PMID:20068036; IPI with Defb4 PMID:20068036; IPI with Ccl20 (has input Ccl20) PMID:9862452
